Organism: Mus musculus
Source: singleCellBase
Tissue: Cochlea

Markers, PMID 32404924 (3):
Calb1, Crabp1, Tectb

Cell type: Ko, Cochlea
Papers: Characterization of the development of the Mouse cochlear epithelium at the single cell level
